# Blast cell, Bone marrow, Acute Myeloid Leukemia

Organism: Homo sapiens
Source: CellMarker 2.0
Tissue: Bone marrow
Condition: Acute Myeloid Leukemia

Marker genes (3):
- ANPEP (alanyl aminopeptidase, membrane): reported as CD13; experiment (PMID 25625182)
- CD34 (CD34 molecule): experiment (PMID 25625182)
- HLA-DR: experiment (PMID 25625182)

Cell Ontology: CL:0000055
Papers: Node-pore sensing enables label-free surface-marker profiling of single cells. Analytical chemistry 2015 (PMID 25625182)
